Organism: Homo sapiens
Source: Enrichr library Jensen DISEASES
Set type: genes associated with a disease
Resource: http://diseases.jensenlab.org/

Genes (77):
MSX1 OFD1 CLPTM1L MSX2 MIR3649 PAX7 ARHGAP29 AHCYL2 PAX9 TMEM54 MKX FGFR1 TFAP2A NECTIN2 CENPL SATB2 FANCL BMP4 WNT11 MID1 CLPTM1 GLI2 SUMO1 GLB1L2 NECTIN1
BCL3 PTCH1 PHF8 FGF8 TBX22 DLX5 ELOA MTHFD1 SHH TGFB3 NHLH1 ZNF385B VAX1 B3GLCT IK NODAL LHX8 BCL10 WNT9B MORN5 BHMT2 PTER FOXE1 RARA MAFB
BHMT MTHFR F13A1 WNT3 ZNF431 FGF10 ABCA4 JAG2 TCN2 GRHL3 TP63 COLEC11 ZIC2 TBX10 MTRR TGFA HOXA2 NANS IRF6 DLX2 STAC3 TULP4 ALX3 GABRB3 CYRIA
EYA1 SMCP

Gene list: Cleft lip
